# Neutrophil Activation (GO:0042119)

Organism: Homo sapiens
Source: Enrichr library GO Biological Process 2026
Set type: genes annotated to a Gene Ontology biological process
Resource: http://www.geneontology.org/

Genes (20):
- PRKCD (protein kinase C delta)
- DNASE1L3 (deoxyribonuclease 1L3)
- CXCL6 (C-X-C motif chemokine ligand 6)
- PRG3 (proteoglycan 3, pro eosinophil major basic protein 2)
- ANXA1 (annexin A1)
- SYK (spleen associated tyrosine kinase)
- CAMP (cathelicidin antimicrobial peptide)
- PREX1 (phosphatidylinositol-3,4,5-trisphosphate dependent Rac exchange factor 1)
- FCAR (Fc alpha receptor)
- DNASE1 (deoxyribonuclease 1)
- CTSG (cathepsin G)
- TYROBP (transmembrane immune signaling adaptor TYROBP)
- CXCR1 (C-X-C motif chemokine receptor 1)
- F2RL1 (F2R like trypsin receptor 1)
- LILRA2 (leukocyte immunoglobulin like receptor A2)
- CXCR2 (C-X-C motif chemokine receptor 2)
- KMT2E (lysine methyltransferase 2E (inactive))
- CCL5 (C-C motif chemokine ligand 5)
- IL15 (interleukin 15)
- CXCL8 (C-X-C motif chemokine ligand 8)
